Organism: Homo sapiens
Source: GenCC gene-disease validity submissions

Genes (1):
- HOXD13 (homeobox D13): strong (autosomal dominant, Labcorp Genetics (formerly Invitae)) PMID:9580668 PMID:9758628; supportive (autosomal dominant, Orphanet) PMID:22448207; strong (autosomal dominant, PanelApp Australia) PMID:32509852 PMID:34777468

Disease: synpolydactyly type 1
Identifier: MONDO:0008513
